Organism: Homo sapiens
Source: ChEA3 tissue library, fibroblast
Content: genes co-expressed with the factor in samples of this tissue

Co-expressed genes (300):
SLC26A4 ZNF320 AMER3 LRRC4C STK31 HTATSF1P1 CFAP157 RSKR PPIL6 SHROOM1 AFMID RP11-44M6.3 LMO3 DPP6 CDKL1 ZNF66 LYPD4 MOGAT3 SFI1 CACNA1A CD3G SLC25A48 RHD KLHL30 BTBD7P1
RSRC1 GPLD1 TRIM72 CD226 MDGA2 U2AF1L4 EMX2 GDPGP1 SPATA4 GJD2 NIFKP4 IL5RA RPS3AP46 LGI1 ZNF268 TNFRSF25 ZC2HC1C RP11-451G4.2 DOK2 FBXL17 TIPE1 SUZ12P1 PLD5 SIX3 ERBB3
USF1 HIF3A LIPH SULT1A1 MTHFD2P1 RP11-503N18.5 AC083899.1 ZNF397 GPR35 ZNF578 LLNLF-187D8.1 CACNA1D AC091493.1 METTL16 TTC39C RBFOX3 EFR3B C16orf54 ZNF280B MYH7B GCM1 MPZL3 SPATA17 PCDHB1 RAB12
RP1-34L19.1 SCUBE1 PER2 PDE11A ITPRIPL1 DAW1 CTD-2062F14.2 AC000367.1 DLX6 CELF4 DNASE1 TNIP3 ALG14 ZNF891 MARVELD3 LRRC37A ZNF414 ZSWIM1 HNF1B PCDH17 CELF5 BPNT1 ZNF333 DOCK8 CTD-2299E8.1
RP5-994D16.11 CNR2 XKR4 KB-1980E6.2 LANCL3 EYA1 KCNMB1 ANKRD13D SP110 ADNP SLITRK4 PRCP ZBTB20 POU2F3 KXD1 MIGA1 SLC29A4 SLC35F1 CT55 ZNG1E PPM1N OR7E126P PEAK3 ARID3A ZDHHC15
ARHGEF26 HMGN1P14 LTB4R PIGX HOMER2 PTAFR MS4A10 RGS9 FAM184B FGF12 RP11-111M22.2 SRGAP2B PGBD4 PCDHGB6 FAM76A COMMD4 AC002429.5 SERAC1 FILIP1 DCLRE1C FOXP2 RP11-334E6.2 USP27X FKBP9P1 CACNA1E
SCN2B KHDRBS2 NOG TRIM41 MIX23 STRIP2 SDC3 HNRNPA1P54 RNF122 AC074141.3 ZNF652 RP11-628J14.1 ZNF527 OPRK1 CCNDBP1 RP11-350G24.2 DAAM1 HNRNPA1P40 EMP2 MIA2 FCGR2A RP11-154D6.2 EEF1A1P31 RBM22P2 TIMM50
SEC63P2 H2BC26 MSX1 ITGAX MS4A2 BCDIN3D SLC36A2 FFAR2 SCYL3 CCNC CNKSR2 RAD52 PTGIR PPARA SLC43A2 FBXO48 DCP1A ZNF483 SLC3A1 SYT12 GPR83 HDHD3 ATP8A2 SKIDA1 PPIAL4G
CADPS ICA1L GCNT3 NEK5 KLHL33 KCNJ3 KIAA1210 HINT3 ZNF285 PAX6 DCUN1D3 ABC7-42418200C9.1 FMR1 ZNF546 C6orf132 RND2 FOXB1 ELAVL3 RND1 BROX CCR4 STAG2 GNPTAB TMEM144 RP11-93O17.2
ZBTB25 TCEANC HOOK2 ZYG11A ABCD4 EFCAB11 ANKS4B KLLN VAMP2 RAB2B GFOD1 SHOX AC008686.1 GPATCH2 BTN3A2 LILRA5 RRN3P3 RP3-455H14.1 MEIOC CCDC170 SSH1 RP11-38O23.4 MON1B MEMO1 RHOXF2B
TOX4 NOVA1 STARD9 CCNL1 ASGR1 PPIE KCNJ15 PCNX2 ELAPOR1 UBTFL11 KSR2 MIR9-1HG RREB1 FAM110D TRIML2 FADS3 ELAVL4 AC004386.4 SLC30A7 CEP152 DRD2 SLC15A1 ANO5 ACSF3 HAUS5
GRM3 ZNF688 CICP27 SAMD3 RIPOR2 FAM124A SLITRK1 RP11-113I24.1 NKX3-1 FAR2P1 ZNF419 PAX1 SCRG1 FUT2 SLCO3A1 MRPS23 DR1 COL19A1 RP4-569D19.5 UBTFL9 C10orf67 RP11-820K3.2 PRRT2 CDC42SE2 IL1RAPL1

Transcription factor: NPAS3 (neuronal PAS domain protein 3)
